# Chapare mammarenavirus Z protein

Organism: Homo sapiens
Source: Enrichr library Virus-Host PPI P-HIPSTer 2020
Set type: human proteins that interact, or are predicted to interact, with a virus or viral protein
Resource: http://phipster.org/

Genes (17):
- TRIM28 (tripartite motif containing 28)
- STAT1 (signal transducer and activator of transcription 1)
- TK1 (thymidine kinase 1)
- STAT3 (signal transducer and activator of transcription 3)
- B2M (beta-2-microglobulin)
- SMAD3 (SMAD family member 3)
- TSG101 (tumor susceptibility 101)
- VARS1 (valyl-tRNA synthetase 1)
- BRCA1 (BRCA1 DNA repair associated)
- SMAD7 (SMAD family member 7)
- SRC (SRC proto-oncogene, non-receptor tyrosine kinase)
- HSPA4 (heat shock protein family A (Hsp70) member 4)
- ARHGEF4 (Rho guanine nucleotide exchange factor 4)
- CUL1 (cullin 1)
- NMT1 (N-myristoyltransferase 1)
- ATM (ATM serine/threonine kinase)
- GRB2 (growth factor receptor bound protein 2)
